GO term: rRNA (adenine-N6-)-methyltransferase activity
Species: Homo sapiens
Database: Gene Ontology annotations
Description: Catalysis of the reaction: adenosine in rRNA + S-adenosyl-L-methionine = H+ + N(6)-methyladenosine in rRNA + S-adenosyl-L-homocysteine.
Identifier: GO:0008988
Parent terms: is a N-methyltransferase activity; is a rRNA (adenine) methyltransferase activity
Aspect: molecular function
Evidence codes: IBA biological aspect of ancestor; IDA direct assay; IEA electronic annotation

Genes annotated directly (3):
- METTL5 (methyltransferase 5, N6-adenosine): enables, IDA PMID:31328227; IDA PMID:32217665; IDA PMID:33357433; IDA PMID:33428944; 3 more
- TFB2M (transcription factor B2, mitochondrial): enables, IEA
- ZCCHC4 (zinc finger CCHC-type containing 4): enables, IDA PMID:30531910; IDA PMID:31328227; IDA PMID:31695039; IDA PMID:31799605; 2 more

Complexes and other annotated entities (1):
- METTL5 (methyltransferase 5, N6-adenosine): enables, IDA PMID:31328227; IDA PMID:32217665; IDA PMID:33357433; IDA PMID:33428944; 3 more
